Organism: Bos taurus
Source: Gene Ontology annotations
Aspect: biological process
Evidence codes: IEA electronic annotation

Genes annotated directly (2):
- ABCC11 (ATP binding cassette subfamily C member 11): involved in, IEA
- ABCC5 (ATP binding cassette subfamily C member 5): involved in, IEA

Further genes annotated to more specific terms (32):
A0A3Q1ME66, ABCC6, ANKH, CALHM1, CALHM2, CALHM3, CALHM4, CALHM5, CALHM6, GJA1, GJB1, LOC530689, LOC615258, LRRC8B, LRRC8C, LRRC8E, P2RX7, SHOC2, SLC17A9, SLC19A1, SLC25A23, SLC25A24, SLC25A25, SLC25A31, SLC25A4,
SLC25A41, SLC25A42, SLC25A5, SLC25A53, SLC25A6, SLC35B3, SLC46A2

GO term: purine nucleotide transport
The directed movement of a purine nucleotide, any compound consisting of a purine nucleoside esterified with (ortho)phosphate, into, out of or within a cell.
Identifier: GO:0015865
Parent terms: is a nucleotide transport
Child terms with annotated genes: guanine nucleotide transport (8); purine ribonucleotide transport (30); adenine nucleotide transport (32)
